Set: fads3
Organism: Homo sapiens
Source: Harmonizome dataset GeneRIF Biological Term Annotations
Set type: biological term
Association: gene-biological term associations from literature-supported statements describing functions of genes
Measurement: association by literature curation
fatty acid desaturase 3. The protein encoded by this gene is a member of the fatty acid desaturase (FADS) gene family. Desaturase enzymes regulate unsaturation of fatty acids through the introduction of double bonds between defined carbons of the fatty acyl chain. FADS family members are considered fusion products composed of an N-terminal cytochrome b5-like domain and a C-terminal multiple membrane-spanning desaturase portion, both of which are characterized by conserved histidine motifs. This gene is clustered with family members FADS1 and FADS2 at 11q12-q13.1; this cluster is thought to have arisen evolutionarily from gene duplication based on its similar exon/intron organization. [provided by RefSeq, Jul 2008] (NCBI Entrez Gene Database, 3995)

Genes (2):
- FADS3 (fatty acid desaturase 3)
- USF1 (upstream transcription factor 1)
